Cell type: Myeloid derived suppressor cell (MDSC), Ascites, High-grade serous ovarian cancer
Species: Homo sapiens
Database: CellMarker 2.0
Cell Ontology: CL:0000889
Papers: A Call for Epidemiological Research on Myeloid-Derived Suppressor Cells in Ovarian Cancer: A Review of the Existing Immunological Evidence and Suggestions for Moving Forward. Frontiers in immunology 2019 (PMID 31354741)
Tissue: Ascites
Condition: High-grade serous ovarian cancer

Marker genes (2):
- CD33 (CD33 molecule): review (PMID 31354741)
- ITGAM (integrin subunit alpha M): review (PMID 31354741)
